Organism: Homo sapiens
Source: Gene Ontology annotations
Aspect: molecular function
Evidence codes: IBA biological aspect of ancestor; IDA direct assay; IEA electronic annotation

Genes annotated directly (5):
- NPY2R: enables, IDA (part of G protein-coupled receptor signaling pathway) PMID:36525977; IDA PMID:7592910; IBA; IEA
- NPY1R: enables, IBA; IEA
- NPY5R: enables, IBA; IEA
- NPY4R2: enables, IBA
- NPY4R: enables, IBA

GO term: peptide YY receptor activity
Combining with gut peptide YY to initiate a change in cell activity.
Identifier: GO:0001601
Parent terms: is a neuropeptide Y receptor activity
